# L2 Acute Lymphoblastic Leukemia

Organism: Homo sapiens
Source: DisGeNET, curated associations
Class: Neoplastic Process

Associated genes (50):
- NAT2 (N-acetyltransferase 2): score 0.30; CTD; 1 papers
- ABL1 (ABL proto-oncogene 1, non-receptor tyrosine kinase): score 0.30; CTD; 2 papers
- ARNT (aryl hydrocarbon receptor nuclear translocator): score 0.30; CTD; 1 papers
- BCR (BCR activator of RhoGEF and GTPase): score 0.30; CTD; 0 papers
- CASP8 (caspase 8): score 0.30; CTD; 1 papers
- RUNX1 (RUNX family transcription factor 1): score 0.30; CTD; 1 papers
- CDK6 (cyclin dependent kinase 6): score 0.30; CTD; 1 papers
- CDKN2A (cyclin dependent kinase inhibitor 2A): score 0.30; CTD; 1 papers
- CEBPE (CCAAT enhancer binding protein epsilon): score 0.30; CTD; 1 papers
- CYP1A2 (cytochrome P450 family 1 subfamily A member 2): score 0.30; CTD; 1 papers
- CYP1B1 (cytochrome P450 family 1 subfamily B member 1): score 0.30; CTD; 1 papers
- CYP2C8 (cytochrome P450 family 2 subfamily C member 8): score 0.30; CTD; 1 papers
- CYP2E1 (cytochrome P450 family 2 subfamily E member 1): score 0.30; CTD; 1 papers
- NQO1 (NAD(P)H quinone dehydrogenase 1): score 0.30; CTD; 2 papers
- EPHX1 (epoxide hydrolase 1): score 0.30; CTD; 1 papers
- ERG (ETS transcription factor ERG): score 0.30; CTD; 1 papers
- ETV6 (ETS variant transcription factor 6): score 0.30; CTD; 1 papers
- FLT3 (fms related receptor tyrosine kinase 3): score 0.30; CTD; 0 papers
- FPGS (folylpolyglutamate synthase): score 0.30; CTD; 1 papers
- GNB1 (G protein subunit beta 1): score 0.30; CTD; 0 papers
- HCK (HCK proto-oncogene, Src family tyrosine kinase): score 0.30; CTD; 1 papers
- HLF (HLF transcription factor, PAR bZIP family member): score 0.30; CTD; 1 papers
- HOXD4 (homeobox D4): score 0.30; CTD; 1 papers
- IDH1 (isocitrate dehydrogenase (NADP(+)) 1): score 0.30; CTD; 1 papers
- KMT2A (lysine methyltransferase 2A): score 0.30; CTD; 2 papers
- MTHFR (methylenetetrahydrofolate reductase): score 0.30; CTD; 1 papers
- MTRR (5-methyltetrahydrofolate-homocysteine methyltransferase reductase): score 0.30; CTD; 1 papers
- NBN (nibrin): score 0.30; CTD; 0 papers
- PAX5 (paired box 5): score 0.30; CTD; 1 papers
- ABCB1 (ATP binding cassette subfamily B member 1): score 0.30; CTD; 1 papers
- RB1 (RB transcriptional corepressor 1): score 0.30; CTD; 1 papers
- SLC19A1 (solute carrier family 19 member 1): score 0.30; CTD; 1 papers
- TAL1 (TAL bHLH transcription factor 1, erythroid differentiation factor): score 0.30; CTD; 0 papers
- TAL2 (TAL bHLH transcription factor 2): score 0.30; CTD; 0 papers
- TCF3 (transcription factor 3): score 0.30; CTD; 1 papers
- TP53 (tumor protein p53): score 0.30; CTD; 1 papers
- VPREB1 (V-set pre-B cell surrogate light chain 1): score 0.30; CTD; 1 papers
- NSD2 (nuclear receptor binding SET domain protein 2): score 0.30; CTD; 1 papers
- XRCC1 (X-ray repair cross complementing 1): score 0.30; CTD; 1 papers
- NUP214 (nucleoporin 214): score 0.30; CTD; 0 papers
- IKZF1 (IKAROS family zinc finger 1): score 0.30; CTD; 1 papers
- IKZF3 (IKAROS family zinc finger 3): score 0.30; CTD; 1 papers
- IKZF2 (IKAROS family zinc finger 2): score 0.30; CTD; 1 papers
- NT5C2 (5'-nucleotidase, cytosolic II): score 0.30; CTD; 1 papers
- PAG1 (phosphoprotein membrane anchor with glycosphingolipid microdomains 1): score 0.30; CTD; 1 papers
- PRDM14 (PR/SET domain 14): score 0.30; CTD; 1 papers
- CRLF2 (cytokine receptor like factor 2): score 0.30; CTD; 1 papers
- ARID5B (AT-rich interaction domain 5B): score 0.30; CTD; 2 papers
- P2RY8 (P2Y receptor family member 8): score 0.30; CTD; 1 papers
- DUX4 (double homeobox 4): score 0.30; CTD; 1 papers

UMLS: C0023453
